Organism: Mus musculus
Source: Gene Ontology annotations
Aspect: biological process
Evidence codes: IBA biological aspect of ancestor; IDA direct assay; IEA electronic annotation; IGI genetic interaction; IMP mutant phenotype; ISO sequence orthology; ISS sequence or structural similarity

Genes annotated directly (23):
- Itgb1 (integrin beta 1 (fibronectin receptor beta)): acts upstream of or within, IGI with Arhgap35 PMID:22357865; IGI with Abl2 PMID:22357865
- Arhgap42 (Rho GTPase activating protein 42): acts upstream of or within, IMP PMID:24335996
- Rasip1 (Ras interacting protein 1): involved in, IBA; IEA; ISO
- Arap3 (ArfGAP with RhoGAP domain, ankyrin repeat and PH domain 3): acts upstream of or within, IDA PMID:15546919
- Heg1 (heart development protein with EGF-like domains 1): involved in, ISS; ISO
- Myoc (myocilin): involved in, ISS; IEA; ISO
- Kank1 (KN motif and ankyrin repeat domains 1): involved in, IEA; ISO
- Bcl6 (B cell leukemia/lymphoma 6): acts upstream of or within, IMP (negatively regulates Rho protein signal transduction) PMID:15860730
- Arhgap35 (Rho GTPase activating protein 35): acts upstream of or within, IDA PMID:15084284; IGI with Abl2 PMID:22357865; IGI with Itgb1 PMID:22357865; IGI with Abl2 (occurs in hippocampal neuron; negatively regulates Rho protein signal transduction) PMID:23595732; 1 more
- Kctd10 (potassium channel tetramerisation domain containing 10): involved in, IBA
- Adra1b (adrenergic receptor, alpha 1b): acts upstream of or within, ISO PMID:18332105
- Kctd13 (potassium channel tetramerisation domain containing 13): involved in, IMP PMID:29088697; ISS; IBA; IEA; 1 more
- Chordc1 (cysteine and histidine rich domain containing 1): involved in, IDA PMID:20230755
- Itga3 (integrin alpha 3): acts upstream of or within, IGI with Arhgap35 (occurs in hippocampal neuron; negatively regulates Rho protein signal transduction) PMID:23595732; IGI with Abl2 (occurs in hippocampal neuron; negatively regulates Rho protein signal transduction) PMID:23595732
- Abl2 (ABL proto-oncogene 2, non-receptor tyrosine kinase): acts upstream of or within, IGI with Arhgap35 PMID:15084284; IGI with Arhgap35 PMID:22357865; IGI with Itgb1 PMID:22357865; IGI with Arhgap35 (occurs in hippocampal neuron; negatively regulates Rho protein signal transduction) PMID:23595732; 1 more
- Scai (suppressor of cancer cell invasion): involved in, IDA PMID:19350017; IBA
- Ccdc125 (coiled-coil domain containing 125): involved in, IBA; IEA; ISO
- Tns3 (tensin 3): acts upstream of or within, IMP (has input Rhoa) PMID:27505886
- Cul3 (cullin 3): involved in, ISS; IEA; ISO
- Tnfaip1 (tumor necrosis factor, alpha-induced protein 1 (endothelial)): involved in, ISS; IBA; IEA; ISO
- Ripor2 (RHO family interacting cell polarization regulator 2): involved in, IMP PMID:25588844; ISS; ISO
- Adra1a (adrenergic receptor, alpha 1a): acts upstream of or within, ISO PMID:18332105
- Flcn (folliculin): involved in, ISS; IEA; ISO

Genes annotated directly: involved in, ISO (5):
Arhgap30 Dlc1 Met Ripor1 Stmn1

GO term: negative regulation of Rho protein signal transduction
Any process that stops, prevents, or reduces the frequency, rate or extent of Rho protein signal transduction.
Identifier: GO:0035024
Synonyms: down regulation of Rho protein signal transduction; down-regulation of Rho protein signal transduction; downregulation of Rho protein signal transduction
Parent terms: is a regulation of Rho protein signal transduction; is a negative regulation of small GTPase mediated signal transduction
Regulates: negatively regulates Rho protein signal transduction
